# Executive dysfunction

Organism: Homo sapiens
Source: DisGeNET, all sources
Class: Mental or Behavioral Dysfunction

Score below 0.1, mostly text-mined (33):
BDNF, FMR1, COMT, APOE, SLC6A3, ARSD, CACNA1C, CHD2, CSF1R, DRD2, DRD4, TOR1A, ELK3, ICAM1, CXCL8, NGF, PNN, PSEN2, SGCA, SLC6A4, SNCA, SRPX, XPR1, TPSG1, CHD7,
CHD8, SPG11, ZBP1, EBPL, SFXN1, STH, ANKK1, MCIDAS

UMLS: C2748208
